Deforolimus
Homo sapiens, DSigDB

Evidence: text mining of abstracts

Genes named with it (3):
- MTOR (mechanistic target of rapamycin kinase): PMID 22878520, 22669570, 22231376, 22942649, 23403817, 21843915
- PTEN (phosphatase and tensin homolog): PMID 21482695, 23468082, 22614157, 21495229, 23323157, 21825008
- TSC1 (TSC complex subunit 1): PMID 22544507, 22544507, 22544507, 22544507, 22544507
